# blue color blindness

Organism: Rattus norvegicus
Source: Alliance of Genome Resources disease annotations
Evidence codes: IEA electronic annotation

A color blindness that is characterized by a selective deficiency of blue vision, has material basis in autosomal dominant inheritance of a mutation in the OPN1SW gene and is associated with a deficiency or absence of blue-sensitive cone photoreceptor function.

Associated genes (1):
- Opn1sw (opsin 1, short wave sensitive): implicated via orthology, IEA based on OPN1SW (Hsa)

Identifier: DOID:11661
Synonyms: blue colorblindness; CBT; COLORBLINDNESS, TRITAN; COLORBLINDNESS, TRITANOPIC; OPN1SW-RELATED CONDITION; tritan defect
Parent terms: is a autosomal dominant disease; is a color blindness
